ornithine-acyl [acyl carrier protein] N-acyltransferase activity
Pseudomonas aeruginosa PAO1, Gene Ontology annotations

Catalysis of the reaction: (3R)-3-hydroxyacyl-[acyl-carrier protein] + L-ornithine = lyso-ornithine lipid + [acyl-carrier protein]. The enzyme, found in bacteria, catalyzes the first step in the biosynthesis of ornithine lipids.

Identifier: GO:0043810
Synonyms: L-ornithine N(alpha)-acyltransferase; ornithine-acyl[acyl carrier protein] N-acyltransferase activity
Parent terms: is a acyltransferase activity, transferring groups other than amino-acyl groups
Aspect: molecular function
Evidence codes: IEA electronic annotation; ISS sequence or structural similarity

Genes annotated directly (1):
- PA4350 (hypothetical protein): enables, IEA; ISS
